microRNA set: GO0043539 protein serine threonine kinase activator activity
Species: Mus musculus
Database: miEAA, miRWalk GO mature

microRNAs (15):
mmu-miR-362-5p, mmu-miR-425-5p, mmu-miR-181a-5p, mmu-miR-9-5p, mmu-miR-141-3p, mmu-miR-122-5p, mmu-miR-21a-5p, mmu-miR-24-3p, mmu-miR-758-3p, mmu-miR-324-3p, mmu-miR-125b-5p, mmu-miR-15a-5p, mmu-miR-1a-3p, mmu-miR-34b-5p, mmu-miR-297a-5p
